Organism: Homo sapiens
Source: miEAA, GO Annotations indirect mature

microRNAs (10):
- hsa-miR-182-5p
- hsa-miR-192-5p
- hsa-miR-193b-3p
- hsa-miR-215-5p
- hsa-miR-3942-3p
- hsa-miR-4760-3p
- hsa-miR-500b-3p
- hsa-miR-610
- hsa-miR-6501-3p
- hsa-miR-6802-3p

microRNA set: negative regulation of mRNA 3'-end processing (GO:0031441)
